MP_SMALL_GENICULATE_GANGLION
Mus musculus, MSigDB 2026.2.Mm, Mammalian Phenotype Ontology

reduced size of the geniculate ganglion or decreased size of sensory neuron cell bodies associated with the facial nerve

Exact source: MP:0001083

Members (9):
Pou4f1 Ntf5 Hoxa1 Bdnf Chrd Ntf3 Hoxb2 Ntrk2 Phox2a
